Organism: Homo sapiens
Source: miEAA, miRWalk GO mature

microRNAs (39):
hsa-let-7b-5p, hsa-miR-1-3p, hsa-miR-106b-5p, hsa-miR-122-5p, hsa-miR-1301-3p, hsa-miR-1303, hsa-miR-130a-3p, hsa-miR-133b, hsa-miR-148b-3p, hsa-miR-186-5p, hsa-miR-18a-5p, hsa-miR-192-5p, hsa-miR-199a-3p, hsa-miR-19b-3p, hsa-miR-206, hsa-miR-215-5p, hsa-miR-23b-3p, hsa-miR-26b-5p, hsa-miR-296-5p, hsa-miR-30a-5p, hsa-miR-31-5p, hsa-miR-3176, hsa-miR-320a-3p, hsa-miR-331-3p, hsa-miR-335-5p,
hsa-miR-340-5p, hsa-miR-34a-5p, hsa-miR-34b-3p, hsa-miR-34b-5p, hsa-miR-34c-5p, hsa-miR-365a-3p, hsa-miR-449a, hsa-miR-449b-5p, hsa-miR-504-5p, hsa-miR-562, hsa-miR-642a-5p, hsa-miR-769-3p, hsa-miR-92a-3p, hsa-miR-96-5p

microRNA set: GO0001101 response to acid
